PMC10315050-12920 2023 1588 MOESM2 ESM.pdf-30-ZSCAN23 ZSCAN23
Homo sapiens, Enrichr library Rummagene transcription factors

Study: PMC10315050
Set type: gene sets mined from supplementary tables of open-access papers
Resource: https://rummagene.com/

Genes (40):
- CUL7 (cullin 7)
- ZFAND3 (zinc finger AN1-type containing 3)
- COL19A1 (collagen type XIX alpha 1 chain)
- BRPF3 (bromodomain and PHD finger containing 3)
- TRAM2 (translocation associated membrane protein 2)
- HLA-DQA1 (major histocompatibility complex, class II, DQ alpha 1)
- HMGCLL1 (3-hydroxy-3-methylglutaryl-CoA lyase like 1)
- FANCE (FA complementation group E)
- RAB44 (RAB44, member RAS oncogene family)
- EPHA7 (EPH receptor A7)
- UFL1 (UFM1 specific ligase 1)
- UNC5CL (unc-5 family C-terminal like)
- ENPP4 (ectonucleotide pyrophosphatase/phosphodiesterase 4)
- PI16 (peptidase inhibitor 16)
- ZNF292 (zinc finger protein 292)
- CDYL (chromodomain Y like)
- DSP (desmoplakin)
- FAM217A (family with sequence similarity 217 member A)
- ADGRB3 (adhesion G protein-coupled receptor B3)
- RIPPLY2 (ripply transcriptional repressor 2)
- GRM4 (glutamate metabotropic receptor 4)
- PRPH2 (peripherin 2)
- KCNK16 (potassium two pore domain channel subfamily K member 16)
- CAPN11 (calpain 11)
- ZNF451 (zinc finger protein 451)
- TCP11 (t-complex 11)
- PHIP (PHIP subunit of CUL4-Ring ligase complex)
- HTR1B (5-hydroxytryptamine receptor 1B)
- XPO5 (exportin 5)
- CYP39A1 (cytochrome P450 family 39 subfamily A member 1)
- MDN1 (midasin AAA ATPase 1)
- SERPINB9 (serpin family B member 9)
- DOP1A (DOP1 leucine zipper like protein A)
- DST (dystonin)
- PHF3 (PHD finger protein 3)
- KIF6 (kinesin family member 6)
- GABRR1 (gamma-aminobutyric acid type A receptor subunit rho1)
- HLA-DQA2 (major histocompatibility complex, class II, DQ alpha 2)
- DEF6 (DEF6 guanine nucleotide exchange factor)
- TMEM63B (transmembrane protein 63B)
